WAY-347339
Homo sapiens, Probes & Drugs

Targets (4):
- NPC1 (NPC intracellular cholesterol transporter 1): biochemical pActivity 5.7
- RAB9A (RAB9A, member RAS oncogene family): biochemical pActivity 5.4
- RORC (RAR related orphan receptor C): biochemical pActivity 6.0
- SMN1 (survival of motor neuron 1, telomeric): biochemical pActivity 4.95
